# Inverted Papilloma

Organism: Homo sapiens
Source: DisGeNET, all sources
Class: Neoplastic Process

Score 0.1 to 0.3 (1):
TP53

Score below 0.1, mostly text-mined (50):
CDKN2A, EGFR, H3P10, FGFR3, BCL2, IFI27, KRAS, STMN1, PCNA, PSMD9, ZNRD2, DCTN6, TMED7, TICAM2, TMED7-TICAM2, LOC110806263, H3P23, CCND1, CASP3, CASP8, CDK1, CTTN, ERBB2, GSN, MSH6,
HRAS, MLH1, MSH2, MSX2, MT2A, NOTCH1, PIK3CA, PIK3CB, PIK3CD, PIK3CG, PTEN, RPE65, SERPINB4, SOX2, SPP1, UVRAG, VEGFA, TP63, CKAP4, PDCD4, FOXP3, BPIFA1, AMOT, MIR214, MIR296

UMLS: C0206721
